# cell trailing edge membrane

Organism: Dictyostelium discoideum
Source: Gene Ontology annotations
Aspect: cellular component
Evidence codes: IDA direct assay

The portion of the plasma membrane surrounding the trailing edge of a motile cell.

Genes annotated directly (4):
- pten (3-phosphatidylinositol 3-phosphatase): is active in, IDA (existence overlaps chemotaxis to cAMP) PMID:12062104
- gxcM (DH domain-containing protein): is active in, IDA PMID:37010470
- DDB_G0284337 (hypothetical protein): located in, IDA PMID:26130809
- DDB_G0277777 (hypothetical protein): located in, IDA PMID:35186938

Further genes annotated to more specific terms (1):
- acaA (adenylate cyclase)

Identifier: GO:0031257
Synonyms: trailing edge membrane
Parent terms: is a cellular anatomical structure; part of plasma membrane; part of cell trailing edge
Child terms with annotated genes: uropod membrane (1)
